Organism: Homo sapiens
Source: GenCC gene-disease validity submissions

Genes (3):
- NARS2 (asparaginyl-tRNA synthetase 2, mitochondrial): supportive (autosomal dominant, Orphanet) PMID:35703918
- ABCC8 (ATP binding cassette subfamily C member 8): supportive (autosomal dominant, Orphanet) PMID:21109997 PMID:22498247
- KCNJ11 (potassium inwardly rectifying channel subfamily J member 11): supportive (autosomal dominant, Orphanet) PMID:17652641 PMID:22145471

Disease: DEND syndrome
Identifier: MONDO:0019207
